# tissueselective

Organism: Homo sapiens
Source: Harmonizome dataset GeneRIF Biological Term Annotations
Set type: biological term
Association: gene-biological term associations from literature-supported statements describing functions of genes
Measurement: association by literature curation

Genes (7):
- ATP1A1 (ATPase Na+/K+ transporting subunit alpha 1)
- HEXIM1 (HEXIM P-TEFb complex subunit 1)
- IL5RA (interleukin 5 receptor subunit alpha)
- MEN1 (menin 1)
- NR3C1 (nuclear receptor subfamily 3 group C member 1)
- NR3C2 (nuclear receptor subfamily 3 group C member 2)
- SCNN1A (sodium channel epithelial 1 subunit alpha)
